Organism: Rattus norvegicus
Source: PathWhiz, Enrichment Map gene sets
Note: members projected from human orthologs

Genes (21):
Acly Sdhd Slc25a1 Tirap Pfkp Chuk Sdha Sdhc Rela Myd88 Ikbkb Cs Nfkbia Mdh1 Sdhb Tlr4 Traf6 Nfkb1 Cd14 Acaca Ikbkg

Pathway: LPS and Citrate Signaling and Inflammation
Identifier: PW101069
